anxiety disorder
Mus musculus, Rat Genome Database disease ontology annotations

A cognitive disorder that involves an excessive, irrational dread of everyday situations.

Identifier: DOID:2030
Synonyms: anxiety; anxiety disorders; anxiety neuroses; anxiety state; neurotic anxiety state
Parent terms: is a cognitive disorder
Child terms with annotated genes: separation anxiety disorder (2); obsessive-compulsive disorder (13); neurocirculatory asthenia (15); generalized anxiety disorder (4); post-traumatic stress disorder (22); phobic disorder (6); panic disorder (17); acute stress disorder (25)
Evidence codes: IAGP association of genotype and phenotype; IEP expression pattern; IMP mutant phenotype; ISO sequence orthology

Genes annotated directly (393):
- Adora2a: ISO from CTD PMID:12825092
- Suclg2: ISO from ClinVar PMID:28492532
- Homer1: ISO PMID:15691715
- Col9a3: ISO from ClinVar PMID:25741868
- Gjb2: ISO from ClinVar PMID:10376574
- Aebp1: ISO from ClinVar PMID:28492532
- Ltbp4: ISO from ClinVar PMID:25741868
- Med13: ISO from ClinVar PMID:25741868
- Chd8 (chromodomain helicase DNA binding protein 8): ISO from ClinVar; ISO from CTD PMID:35365720
- Msh6: ISO from ClinVar PMID:17531815
- Lyn: ISO from ClinVar PMID:28492532
- Sat1: ISO PMID:21152090
- Apoe: ISO from CTD PMID:32057829
- Gphn: ISO from ClinVar PMID:28492532
- Arhgef9: ISO from ClinVar PMID:28492532
- Cdk13: ISO from ClinVar PMID:25741868
- Brca2 (breast cancer 2, early onset): ISO from ClinVar PMID:10882858
- Nadk2 (NAD kinase 2, mitochondrial): ISO from ClinVar PMID:28492532
- Stat4: ISO from ClinVar PMID:25741868
- Slc20a2 (solute carrier family 20, member 2): ISO from ClinVar PMID:23334463
- Ush2a: ISO from ClinVar PMID:10729113
- mt-Te: ISO from ClinVar PMID:28027978
- Lrsam1: ISO from ClinVar PMID:25741868
- Alms1: ISO from ClinVar PMID:25741868
- Ttbk1: ISO from ClinVar PMID:25741868
- Chd2: ISO from ClinVar PMID:25384982
- Dyrk1a (dual-specificity tyrosine phosphorylation regulated kinase 1a): ISO from ClinVar PMID:25741868
- Brip1 (BRCA1 interacting protein C-terminal helicase 1): ISO from ClinVar PMID:16280053
- Tmem127: ISO from ClinVar PMID:20154675
- Wrn: ISO from ClinVar PMID:25741868
- Ncor1: ISO PMID:20051490
- Ggcx: ISO from ClinVar PMID:18800149
- Shank3: ISO from ClinVar PMID:25741868
- Mitf: ISO from ClinVar PMID:25741868
- Drd2: ISO from CTD PMID:18305461; ISO PMID:9513185
- Shank1 (SH3 and multiple ankyrin repeat domains 1): ISO from CTD PMID:18272690
- Stat1: ISO from ClinVar PMID:28492532
- Agl: ISO from ClinVar PMID:12442284
- Unc80: ISO from ClinVar PMID:28492532
- Med12: ISO from ClinVar PMID:25741868
- Dysf: ISO from ClinVar PMID:17698709
- Samd9l: ISO from ClinVar PMID:28492532
- Flvcr1: ISO from ClinVar PMID:21070897
- Hexa: ISO from ClinVar PMID:12108829
- Ryr2: ISO from ClinVar PMID:23861362
- Dnmt1: ISO from CTD PMID:23791455; ISO from ClinVar PMID:28492532
- Mir34a: ISO from CTD PMID:27424985
- Ccdc88c: ISO from ClinVar PMID:18414213
- Crhbp: ISO PMID:18974851 | susceptibility, ISO PMID:27845775
- Manea (mannosidase, endo-alpha): susceptibility, ISO PMID:24473444
- mt-Rnr1: ISO from ClinVar PMID:24033266
- Cdh23: ISO from ClinVar PMID:28492532
- Traf3: ISO from ClinVar PMID:28492532
- Gck: ISO from ClinVar PMID:27269892
- Tcap: ISO from ClinVar PMID:16911908
- Chek2 (checkpoint kinase 2): ISO from ClinVar PMID:10617473
- Tph2: ameliorates, ISO PMID:28342337 | severity, ISO PMID:19361870 | treatment, ISO PMID:21182901
- Vps13b: ISO from ClinVar PMID:28492532
- Rai1: ISO from CTD PMID:18285828
- Spink1: ISO from ClinVar PMID:10691414
- Myh6: ISO from ClinVar PMID:28492532
- Ccdc78: ISO from ClinVar PMID:28492532
- Mapt: ISO from CTD PMID:29860433
- Cartpt: ISO from CTD PMID:12600694
- Coro1a: ISO from ClinVar PMID:28492532
- Ntrk1: ISO from ClinVar PMID:25741868
- Kcnb1: ISO from ClinVar PMID:25741868
- Dock7: ISO from ClinVar PMID:17576681
- Lama1: ISO from ClinVar PMID:25741868
- Crhr1: ISO from CTD PMID:22231481
- Recql (RecQ protein-like): ISO from ClinVar PMID:25741868
- Abca4: ISO from ClinVar PMID:10413692
- Atp2a1: ISO from ClinVar PMID:28492532
- Il23r: ISO from ClinVar PMID:28492532
- Slc6a1: ISO from ClinVar PMID:22495306
- Dpf2: ISO from ClinVar PMID:25741868
- Septin9 (septin 9): ISO from ClinVar PMID:16186812
- Sos2: ISO from ClinVar PMID:28492532
- Pdgfb: ISO from ClinVar PMID:25741868
- Col5a1: ISO from ClinVar PMID:25741868
- Eln: ISO from ClinVar PMID:10942104
- Chrna5: ISO from CTD PMID:19220484
- Avpr1b: treatment, IMP PMID:21956463; ISO PMID:24654684
- Mfap5: ISO from ClinVar PMID:28492532
- Mpv17: ISO from ClinVar PMID:23714749
- Rpgrip1l: ISO from ClinVar PMID:28492532
- Cacna1h (calcium channel, voltage-dependent, T type, alpha 1H subunit): ISO from ClinVar PMID:15048902
- Tbk1 (TANK-binding kinase 1): ISO from ClinVar PMID:25700176
- Pnpo: ISO from ClinVar PMID:17216302
- Nipbl: ISO from ClinVar PMID:25741868
- Kctd7 (potassium channel tetramerisation domain containing 7): ISO from ClinVar PMID:28492532
- Crp: ISO PMID:18603621; ISO from CTD PMID:20194079
- Msl3: ISO from ClinVar PMID:25741868
- Mrpl44: ISO from ClinVar PMID:28492532
- Stt3b: ISO from ClinVar PMID:25741868
- Mvk: ISO from ClinVar PMID:10369261
- Duox2: ISO from ClinVar PMID:25741868
- Fbn2: ISO from ClinVar PMID:17576681
- Myo1e: ISO from ClinVar PMID:28492532
- Nalcn: ISO from ClinVar PMID:28492532
- Ift74: ISO from ClinVar PMID:25741868
- Nf1: ISO from ClinVar PMID:10678181
- Chd5 (chromodomain helicase DNA binding protein 5): ISO from ClinVar PMID:25741868
- Wwox: ISO from ClinVar PMID:28492532
- Ryr1: ISO from ClinVar PMID:25741868
- Htr7: IMP PMID:16828124; ISO PMID:16828124; ISO from CTD PMID:21859099
- Fmr1: ISO from CTD PMID:28616095
- Mfn2 (mitofusin 2): ISO from ClinVar PMID:28492532
- Max (Max protein): ISO from ClinVar PMID:25741868
- Mars1: ISO from ClinVar PMID:24103465
- Pole: ISO from ClinVar PMID:24033266
- Ighmbp2: ISO from ClinVar PMID:28492532
- Wdr45: ISO from ClinVar PMID:23176820
- Itgam: ISO from ClinVar PMID:25741868
- Col1a2: ISO from ClinVar PMID:12362985
- Smad3: ISO from ClinVar PMID:25741868
- Pam: ISO from CTD PMID:19815072
- Stk11: ISO from ClinVar PMID:24033266
- Setd5: ISO from ClinVar PMID:25741868
- Tert: ISO from ClinVar PMID:28492532
- Med25 (mediator complex subunit 25): ISO from ClinVar PMID:25527630
- Grm8: ISO from CTD PMID:17434465
- Ppp2r5c (protein phosphatase 2, regulatory subunit B', gamma): ISO from ClinVar PMID:25741868
- Acads: ISO from ClinVar PMID:25741868
- Tubb5: ISO from ClinVar PMID:25741868
- Kmt2a: ISO from ClinVar PMID:25741868
- Mlh1 (mutL homolog 1): ISO from ClinVar PMID:25741868
- Tlk2: ISO from ClinVar PMID:25741868
- Gins1 (GINS complex subunit 1): ISO from ClinVar PMID:28492532
- Pycr1: ISO from ClinVar PMID:25741868
- Alk: ISO from ClinVar PMID:28492532
- Tg: ISO from CTD PMID:30373627
- Msh3 (mutS homolog 3): ISO from ClinVar PMID:25741868
- Irf2bp2: ISO from ClinVar PMID:28492532
- H1f4: ISO from ClinVar PMID:23945933
- Hmbs: ISO from ClinVar PMID:25741868
- Coasy: ISO from ClinVar PMID:25741868
- mt-Ta: ISO from ClinVar PMID:16476954
- Klhl40: ISO from ClinVar PMID:25741868
- Clcn3: ISO from ClinVar PMID:25741868
- Cnr1: ISO from CTD PMID:15081793
- App: ISO from CTD PMID:19664757
- Myh7: ISO from ClinVar PMID:12820698
- Vav1: ISO from ClinVar PMID:25741868
- Apc: ISO from ClinVar PMID:10713886
- mt-Tv: ISO from ClinVar PMID:31965079
- Mogs: ISO from ClinVar PMID:25741868
- mt-Atp6: ISO from ClinVar PMID:25741868
- Ndufaf7: ISO from ClinVar PMID:25741868
- Slc2a10: ISO from ClinVar PMID:17935213
- Tmem126b: ISO from ClinVar PMID:25741868
- Mutyh: ISO from ClinVar PMID:11818965
- Aire: ISO from ClinVar PMID:25741868
- Fntb: ISO PMID:35642741
- Rab11a: ISO from ClinVar PMID:25741868
- Tgfbr1: ISO from ClinVar PMID:25741868
- Etfdh: ISO from ClinVar PMID:16510302
- Pogz: ISO from ClinVar PMID:25741868
- Nefh: ISO from ClinVar PMID:17576681
- Crh: ISO from CTD PMID:11440811
- Abcc6: ISO from ClinVar PMID:10811882
- Kcnh2: ISO from ClinVar PMID:10973849
- Syne2: ISO from ClinVar PMID:28492532
- Adcy5 (adenylate cyclase 5): ISO from ClinVar PMID:11310626
- Nedd4l: ISO from ClinVar PMID:25741868
- Erbin: ISO from ClinVar PMID:28492532
- mt-Co1 (cytochrome c oxidase I, mitochondrial): ISO from ClinVar PMID:15647368
- Bard1: ISO from ClinVar PMID:25741868
- Slc6a3: ISO from CTD PMID:19120712
- Mylk: ISO from ClinVar PMID:25741868
- Nlrp3: ISO from ClinVar PMID:11687797
- Tln1: ISO from ClinVar PMID:25741868
- Ret (ret proto-oncogene): ISO from ClinVar PMID:25741868
- Col12a1: ISO from ClinVar PMID:25741868
- Agrn: ISO from ClinVar PMID:25741868
- Eomes: ISO from CTD PMID:26415720
- Dscaml1 (DS cell adhesion molecule like 1): ISO from ClinVar PMID:28492532
- Nrxn1: ISO from ClinVar PMID:25741868
- Hdac2: ISO PMID:23485013; ISO PMID:25814047
- Nps: ISO from CTD PMID:19339610
- Alpl: ISO from ClinVar PMID:10679946
- Crhr2: ISO from CTD PMID:10742108
- Htr1b: ISO PMID:12040062
- Brat1: ISO from ClinVar PMID:26467025
- Arc: ameliorates, ISO PMID:18322102; ISO PMID:21182574; ISO PMID:24103311; 1 more
- Kcnq3: ISO from ClinVar PMID:28492532
- Htr2c: ISO PMID:17074317
- Col1a1: ISO from ClinVar PMID:11113887
- Crat: ISO from ClinVar PMID:28492532
- Tgfbr2: ISO from ClinVar PMID:21270064
- Pacs1: ISO from ClinVar PMID:28492532
- Cyc1: ISO from ClinVar PMID:28492532
- Mpdz: ISO from ClinVar PMID:28492532
- Scn5a: ISO from ClinVar PMID:12106943
- Pik3cd: ISO from ClinVar PMID:25741868
- Tmc1: ISO from ClinVar PMID:24033266
- Ankzf1: ISO from ClinVar PMID:28492532
- Ep300: ISO from ClinVar PMID:25741868
- Col9a1: ISO from ClinVar PMID:28492532
- Prdm16: ISO from ClinVar PMID:24033266
- Gucy2e: ISO from ClinVar PMID:10951519
- P3h1: ISO from ClinVar PMID:25741868
- Gabrb2: ISO from ClinVar PMID:25741868
- Fhl1: ISO from ClinVar PMID:25246303
- Plcg2: ISO from ClinVar PMID:25741868
- Fos: ISO from CTD PMID:16488545
- Hbb-b1: ISO from ClinVar PMID:11830454
- Rint1: ISO from ClinVar PMID:25741868
- Wac: ISO from ClinVar PMID:25741868
- Vrk1: ISO from ClinVar PMID:18414213
- Mrpl3: ISO from ClinVar PMID:28492532
- Npr2: ISO from ClinVar PMID:28492532
- Ung: ISO from ClinVar PMID:17029639
- Disc1: ISO from CTD PMID:29643356
- Spop: ISO from ClinVar PMID:25741868
- Tafa2: ISO from CTD PMID:29339520
- Cpt2: ISO from ClinVar PMID:10090476
- Slc22a5: ISO from ClinVar PMID:15714519
- Elk1: ameliorates, ISO PMID:18322102
- Mcph1 (microcephaly, primary autosomal recessive 1): ISO from ClinVar PMID:28492532
- Atm: ISO from ClinVar PMID:15054841
- Gk: ISO from ClinVar PMID:25741868
- Tbx1: ISO from ClinVar PMID:28492532
- Cdh1: ISO from ClinVar PMID:20921021
- Spata7: ISO from ClinVar PMID:25741868
- Gaa: ISO from ClinVar PMID:11071489
- Prph2: ISO from ClinVar PMID:11139241
- Dnajb6: ISO from ClinVar PMID:25741868
- Man1b1: ISO from ClinVar PMID:24566669
- Nono: ISO from ClinVar PMID:25741868
- Champ1: ISO from ClinVar PMID:23020937
- Phip: ISO from ClinVar PMID:16199547
- Rapsn: ISO from ClinVar PMID:12651869
- Kcnt1 (potassium channel, subfamily T, member 1): ISO from ClinVar PMID:25741868
- Flna: ISO from ClinVar PMID:25741868
- Mdk: ISO from CTD PMID:19217924
- Trio: ISO from ClinVar PMID:10652265
- Ankrd26: ISO from ClinVar PMID:28492532
- Esr2: treatment, ISO PMID:24015243; ISO PMID:24631553
- Nod2: ISO from ClinVar PMID:11385576
- Mif: ISO from CTD PMID:20177408
- Scn8a: ISO from ClinVar PMID:25741868
- Drp2 (dystrophin related protein 2): ISO from ClinVar PMID:25741868
- Ankrd11: ISO from ClinVar PMID:25741868
- Sms: ISO PMID:21152090
- Cebpa: ISO from ClinVar PMID:14726504
- Ank2: ISO from ClinVar PMID:23861362
- Pten: ISO from ClinVar PMID:10866302
- Pik3r2: ISO from ClinVar PMID:28492532
- Mpo: ISO from ClinVar PMID:15108282
- Blm: ISO from ClinVar PMID:25741868
- Kat6a: ISO from ClinVar PMID:25741868
- Mgme1: ISO from ClinVar PMID:25058219
- Notch3: ISO from ClinVar PMID:11102981
- Tnfrsf1a: ISO from ClinVar PMID:28492532
- Npy1r: ISO from CTD PMID:11440811 | treatment, ISO PMID:21803058
- mt-Tl1: ISO from ClinVar PMID:10799437
- Ppm1d: ISO from ClinVar PMID:25741868
- Gad1: ISO PMID:28986280 | susceptibility, ISO PMID:22328461
- Dmd: ISO from ClinVar PMID:25741868
- Zfp521: ISO from ClinVar PMID:25741868
- Ddx3x: ISO from ClinVar PMID:25741868
- Ifna2 (interferon alpha 2): ISO from CTD PMID:12297606
- Cacna1c: ISO from CTD PMID:28696432
- Nexmif: ISO from ClinVar PMID:25741868
- Psmg2: ISO from ClinVar PMID:28492532
- L1cam: ISO PMID:19746433
- Slc6a4: ISO from OMIM; ISO PMID:18295409; ISO from CTD PMID:18686203
- Gnb1: ISO from CTD PMID:22113448
- Creb1: treatment, IEP PMID:32014377; ISO PMID:18322102
- Oxtr: IMP PMID:27306084
- Dnmt3a (DNA methyltransferase 3A): ISO from ClinVar PMID:28492532
- Col2a1: ISO from ClinVar PMID:17078022
- B4galt7: ISO from ClinVar PMID:28492532
- Fbn1: ISO from ClinVar PMID:10486319
- Cd8a: ISO from ClinVar PMID:28492532
- Col11a1: ISO from ClinVar PMID:28492532
- Slc2a1: ISO from ClinVar PMID:25741868
- Trpm3: ISO from ClinVar PMID:25741868
- Synj1: ISO from ClinVar PMID:28492532
- Mrtfb: ISO from ClinVar PMID:25741868
- Reln: ISO from ClinVar PMID:25741868
- Hivep2: ISO from ClinVar PMID:12527760
- Mast3: ISO from ClinVar PMID:25741868
- Kcnq2: ISO from ClinVar PMID:25741868
- Zbtb20: ISO from ClinVar PMID:25741868
- Cps1: ISO from ClinVar PMID:21120950
- Pnkp: ISO from ClinVar PMID:17576681
- Npy2r: ISO PMID:21195134; ISO PMID:23639035
- Dctn1: ISO from ClinVar PMID:28492532
- Ccr2: IMP PMID:24907405
- Dsp: ISO from ClinVar PMID:25741868
- Dicer1: ISO from ClinVar PMID:25741868
- Cr2: ISO from ClinVar PMID:28492532
- Polg: ISO from ClinVar PMID:11431686
- Kbtbd13: ISO from ClinVar PMID:28492532
- Pnpt1: ISO from ClinVar PMID:24088041
- Slc6a8: ISO from ClinVar PMID:16199547
- Dnmt3b: ISO PMID:23529784
- Glo1: ISO from CTD PMID:22113448
- Map2k2: ISO from ClinVar PMID:24033266
- Mark2: ISO from ClinVar PMID:25741868
- Man2b1: ISO from ClinVar PMID:28492532
- Pomt2: ISO from ClinVar PMID:28492532
- Slx4: ISO from ClinVar PMID:21240277
- Tnf: ISO from CTD PMID:20194079
- Capn3: ISO from ClinVar PMID:14981715
- Efemp1: ISO from ClinVar PMID:25741868
- Cacna1a: ISO from ClinVar PMID:28492532
- Trpv4: ISO from ClinVar PMID:25741868
- Cacna1g: ISO from ClinVar PMID:25741868
- Lzts1: ISO from ClinVar PMID:28492532
- Htr1a: IAGP from MouseDO; ISO PMID:21512427; ISO PMID:32007493
- Mrtfa: ISO from ClinVar PMID:28492532
- Notch1: ISO from ClinVar PMID:18593716
- Pitrm1: ISO from ClinVar PMID:25741868
- Cnot1 (CCR4-NOT transcription complex, subunit 1): ISO from ClinVar PMID:25741868
- Myh11: ISO from ClinVar PMID:25741868
- Plekhg5: ISO from ClinVar PMID:28492532
- Fig4: ISO from ClinVar PMID:28492532
- Kras (Kras proto-oncogene, GTPase): ISO from ClinVar PMID:20147967
- Gabra2: ISO from CTD PMID:18313124
- Avp: ISO PMID:31386210
- Scn2a: ISO from ClinVar PMID:25741868
- mt-Th: ISO from ClinVar PMID:31965079
- Csnk2a1: ISO from ClinVar PMID:27048600
- Bdnf: ameliorates, ISO PMID:18322102; ISO PMID:24103311; ISO PMID:25814047 | treatment, ISO PMID:25283985
- Oxt: ISO from CTD PMID:19228979
- Mme: ISO from ClinVar PMID:25741868
- Ptpn11: ISO from ClinVar PMID:24033266
- Ltbp2: ISO from ClinVar PMID:28492532
- Adra2a: ISO PMID:21669254
- Kmt2e: ISO from ClinVar PMID:25741868
- Rb1: ISO from ClinVar PMID:25741868
- Ntrk2: ameliorates, ISO PMID:18322102 | onset, IMP PMID:32895785
- Tubb4a (tubulin, beta 4A class IVA): ISO from ClinVar PMID:22791712
- Brca1: ISO from ClinVar PMID:28492532
- Oprm1: treatment, IEP PMID:32014377
- Neb: ISO from ClinVar PMID:25741868
- Mpz (myelin protein zero): ISO from ClinVar PMID:12805115
- Mecp2: ISO from CTD PMID:22231481
- Atp7b: ISO from ClinVar PMID:18373411
- Magi2: ISO from CTD PMID:25653350
- Zfp469: ISO from ClinVar PMID:28492532
- Kdm5c: ISO from ClinVar PMID:19826449
- Bicd2: ISO from ClinVar PMID:28492532
- Clcn1: ISO from ClinVar PMID:10737121
- Slc39a13: ISO from ClinVar PMID:28492532
- Cyp21a1: ISO from ClinVar PMID:12213891
- Lrp6: ISO from ClinVar PMID:28492532
- Fasl: ISO from ClinVar PMID:28492532
- Col3a1: ISO from ClinVar PMID:17576681
- Ucn: ISO from CTD PMID:16488545
- Yars2 (tyrosyl-tRNA synthetase 2 (mitochondrial)): ISO from ClinVar PMID:25741868
- Cp: ISO from ClinVar PMID:16629161
- Fat1: ISO from ClinVar PMID:28492532
- Bche: ISO from ClinVar PMID:10446378
- Braf: ISO from ClinVar PMID:16439621
- Pomc: ISO PMID:28575455
- Ptch1: ISO from ClinVar PMID:25741868
- Tbc1d24: ISO from ClinVar PMID:24033266
- Mbd5 (methyl-CpG binding domain protein 5): ISO from ClinVar PMID:25741868
- Hcn4: ISO from ClinVar PMID:25741868
- Cftr (CF transmembrane conductance regulator): ISO from ClinVar PMID:11186891
- Chit1: ISO from ClinVar PMID:25741868
- Dixdc1: ISO from CTD PMID:27752079
- Ahi1: ISO from ClinVar PMID:25741868
- Def6: ISO from ClinVar PMID:28492532
- Msh2: ISO from ClinVar PMID:25741868
- Klf7 (Kruppel-like transcription factor 7 (ubiquitous)): ISO from ClinVar PMID:17434132
- Col4a1: ISO from ClinVar PMID:17078022
- Smpd4: ISO from ClinVar PMID:25741868
- Scn11a: ISO from ClinVar PMID:16199547
- Adamts2 (ADAM metallopeptidase with thrombospondin type 1 motif 2): ISO from ClinVar PMID:28492532
- Nthl1: ISO from ClinVar PMID:25741868
- Abcb4: ISO from ClinVar PMID:17726488
- Plod1: ISO from ClinVar PMID:28492532
- Ace2: ISO from CTD PMID:26767952
- Jmjd1c: ISO from ClinVar PMID:28492532
- Mc4r: ISO PMID:28575455
- Hcn1: ISO PMID:22884333
- Sptbn1: ISO from ClinVar PMID:25741868
- Gdnf (glial cell line derived neurotrophic factor): ISO PMID:24324616
- Deaf1: ISO from ClinVar PMID:28492532
- Npy: ISO from CTD PMID:11440811 | susceptibility, ISO PMID:22328461
- Ptch2: ISO from ClinVar PMID:28492532
- Tapt1: ISO from ClinVar PMID:28492532
- Chrnb2: ISO from CTD PMID:23419392
- Pdgfra: ISO from ClinVar PMID:25741868
- Ctnnd2: susceptibility, ISO PMID:24256404
- Csgalnact1 (chondroitin sulfate N-acetylgalactosaminyltransferase 1): ISO from ClinVar PMID:28492532
- Scn4a: ISO from ClinVar PMID:1310898
- Gabra1: ISO from ClinVar PMID:28492532

Genes annotated directly: ISO from ClinVar (52):
Ash1l, Dlg3, Foxp1, Coq8b, Eef2, B4galnt1, Myo3a, Ctcf, Lrpprc, Sirt5, Cog4, Tanc2, Tcf4, Wasf1, Oxa1l, Ank3, Gfap, mt-Cytb, Ophn1, Tcf20, Syne4, Trrap, Nprl3, Csnk2b, Prkg1,
Atp2b1, Nrxn3, Pnpla3, Hnrnpu, Agk, Triobp, Ddhd1, Mfn1, Hecw2, Ap1s2, Aff2, Sema6b, Galnt2, Zbtb18, Slc6a2, Nfia, Wdr81, Puf60, Brpf1, Stag1, Unc13a, Las1l, Mast1, Bcl11a, Ago2,
mt-Nd4, Gabra6

Shown not to apply (1):
- Gdnf : no association, ISO PMID:24324616

Further genes annotated to more specific terms (46):
Cntnap2, Hras, Zfp462, Slitrk5, Hoxb8, Htr1d, Nppb, mt-Nd2, Casp9, Npsr1, Mbl2, Hspa5, Fkbp5, Casq2, Il2, Adora1, Pdia3, Gnb3, Sigmar1, Atad3a, Cckbr, Nr3c1, Comt, Htr2a, Cyb561,
Cnr2, Casp12, Wfs1, Ins2, Dbh, Abcb1a, Drd4, Slc25a42, Vcp, Oprd1, Ngf, Cat, Gnas, Bcl2, Gper1, Prl, Grin2a, Bax, Maoa, Mdm2, Ache
